kn (knot)
Drosophila melanogaster, TFLink, small- and large-scale evidence

Targets (3):
- hh (hedgehog)
- kn (knot)
- L (Lobe)
